nuclear membrane organization
Xenopus tropicalis, Gene Ontology annotations

A process that is carried out at the cellular level which results in the assembly, arrangement of constituent parts, or disassembly of the nuclear inner or outer membrane.

Identifier: GO:0071763
Synonyms: nuclear membrane organisation
Parent terms: is a membrane organization; part of nuclear envelope organization
Child terms with annotated genes: nuclear membrane reassembly (15); mitotic nuclear membrane organization (5)
Aspect: biological process
Evidence codes: IBA biological aspect of ancestor

Genes annotated directly (3):
- tmem43 (transmembrane protein 43): involved in, IBA
- tor1b (torsin family 1, member B (torsin B)): involved in, IBA
- tor1a (torsin family 1, member A (torsin A)): involved in, IBA

Further genes annotated to more specific terms (15):
ankle2, chmp7, XB5759208, chmp6, chmp2a, ubxn2b, chmp4b, ppp1cc, chmp4c, brox, nsfl1c, ubxn2a, reep4, spast, chmp5
